Organism: Homo sapiens
Source: miEAA, miRWalk GO mature

microRNAs (25):
hsa-let-7a-5p hsa-let-7d-5p hsa-miR-101-3p hsa-miR-106a-5p hsa-miR-106b-5p hsa-miR-1260b hsa-miR-130a-3p hsa-miR-15a-5p hsa-miR-16-5p hsa-miR-17-5p hsa-miR-181b-5p hsa-miR-196a-5p hsa-miR-196b-5p hsa-miR-20a-5p hsa-miR-222-3p hsa-miR-26b-5p hsa-miR-328-3p hsa-miR-3620-3p hsa-miR-423-3p hsa-miR-484 hsa-miR-500a-5p hsa-miR-520c-3p hsa-miR-532-3p hsa-miR-7-5p hsa-miR-877-3p

microRNA set: GO0035235 ionotropic glutamate receptor signaling pathway
